Organism: Rattus norvegicus
Source: Rat Genome Database disease ontology annotations
Evidence codes: ISO sequence orthology; ISS sequence or structural similarity

Genes annotated directly (1):
- Pak3 (p21 (RAC1) activated kinase 3): ISO from CTD; ISO from OMIM; ISO from ClinVar PMID:25649377; 1 more

Disease: non-syndromic X-linked intellectual disability 30
A non-syndromic X-linked intellectual disability characterized by moderate to severe intellectual disability that has material basis in hemizygous mutation in the PAK3 gene on chromosome Xq23.
Identifier: DOID:0112051
Synonyms: INTELLECTUAL DISABILITY, X-LINKED 30; MRX30; MRX47; XLID30; X-linked intellectual developmental disorder 30; X-linked mental retardation 30
Parent terms: is a non-syndromic X-linked intellectual disability; is a X-linked recessive disease
